Organism: Canis lupus familiaris
Source: Gene Ontology annotations
Aspect: biological process
Evidence codes: IEA electronic annotation

Genes annotated directly (2):
- TBX18 (T-box transcription factor 18): involved in, IEA
- KDF1 (keratinocyte differentiation factor 1): involved in, IEA

Further genes annotated to more specific terms (26):
SOX11, LOC609612, RALA, PAX8, GREM1, GATA3, LUZP1, BCL10, PRICKLE1, TGFB2, CELSR1, A0A8I3RV69, PALS1, TGFB1, BMP7, NOG, PHACTR4, HES5, OSR1, MTHFD1L, SEMA4C, GRHL3, IRX3, SOX9, VASP,
GDNF

GO term: morphogenesis of embryonic epithelium
The process in which the anatomical structures of embryonic epithelia are generated and organized.
Identifier: GO:0016331
Parent terms: is a morphogenesis of an epithelium; is a embryonic morphogenesis
Child terms with annotated genes: embryonic epithelial tube formation (24); neural fold formation (2); optic cup morphogenesis involved in camera-type eye development (2); establishment or maintenance of polarity of embryonic epithelium (1)
